Disease: B-lymphoblastic leukemia/lymphoma with ETV6-RUNX1
Species: Rattus norvegicus
Database: Rat Genome Database disease ontology annotations
Description: A B-lymphoblastic leukemia/lymphoma that is characterized by the presence of lymphoblasts that carry a translocation between the TEL gene on chromosome 12 and the AML1 gene on chromosome 21, (p13.2;q22.1). It results in the production of the TEL-AML1 (ETV6-RUNX1) fusion protein.
Identifier: DOID:0080645
Synonyms: B-ALL with ETV6-RUNX1; B LYMPHOBLASTIC LEUKEMIA/LYMPHOMA WITH T(12;21)(P13.2;Q22.1); B-lymphoblastic leukemia/lymphoma with t(12;21)(p13.2;q22.1); ETV6-RUNX1; B-lymphoblastic leukemia/lymphoma with T(12;21)(P13;Q22); precursor B lymphoblastic lymphoma/leukemia with T(12;21)(P13;Q22)
Parent terms: is a B-lymphoblastic leukemia/lymphoma
Evidence codes: ISO sequence orthology

Genes annotated directly (3):
- Rb1 (RB transcriptional corepressor 1): ISO from ClinVar PMID:25741868
- Bmpr1a (bone morphogenetic protein receptor type 1A): ISO from ClinVar PMID:25741868
- Palb2 (partner and localizer of BRCA2): ISO from ClinVar PMID:25085752
